Organism: Homo sapiens
Source: Harmonizome dataset TargetScan Predicted Conserved microRNA Targets
Set type: microRNA
Association: target gene-microRNA associations predicted using conserved miRNA seed sequences
Measurement: association by computational motif search

Genes (171):
CSTA, KLHL29, DENND5A, CSMD3, SRSF2, FBXW11, RIPK4, CADM2, NDEL1, CD40, PDE1C, WDFY3, DNM1L, COL24A1, DIPK2A, DENND6A, MAP3K1, FAM81A, PARP9, TNIK, MYO5C, RSBN1, LSM12, CDKN1B, CHSY3,
PRSS46P, MEF2C, MARCHF5, CHD9, ACER2, SRSF1, ARID1B, NOLC1, GCLC, SNRNP40, IKZF4, DTD2, PCLO, CREB5, CELF5, AKAP13, STK4, OTULIN, FAM222B, PPARGC1B, OSGIN2, GRIA2, HSD11B2, SBNO1, TOX,
ATL2, MOXD1, ITGA2, RARB, PUM2, SNAPIN, PSME3, E2F2, ANK3, MID2, GOLM2, MYH10, ZNF398, CDC27, RASSF8, GATA4, ADIPOR2, CHRD, RBM14, PRKCE, SH2D2A, USP9X, AGAP1, PRRG3, FIBIN,
MAP2, SEMA3F, FXR1, NRP1, USP9Y, SNX1, PDPK1, PLS3, HIF1A, RAB3GAP2, SGCD, MASP1, SLC35F1, OCLN, RNF166, ZBTB44, RHOV, SMIM12, UBE2G1, RBFOX2, RGS3, GRIPAP1, FOXA3, SETBP1, RTKN2,
PURA, WIPI2, USP12, EXT2, ZNF148, NRP2, FBXO28, DDX3X, PHC2, CYP27B1, TRAF4, ENTREP3, IGFBP3, RETREG2, SCN2B, NFAT5, BRWD3, ZNF609, POLD4, SPTLC2, BNC2, TAOK1, NRK, NOVA1, DCAF11,
RS1, GNAL, CHD3, ZNF516, JDP2, KCNJ11, RASSF5, PHF8, BACE1, AIF1L, ZBED4, RORA, ZNF24, STRN, XPO4, DCLK1, MNT, HIF1AN, PARVA, SGSM1, HNRNPA3, PGR, GXYLT1, POLR2F, STK35,
WNK3, CNST, SETD6, KIAA0232, NAV1, HIPK2, TMC7, ZMAT3, TTC9, PTPRJ, KDM7A, TEF, SYT2, CNP, HNRNPU, VANGL1, FBXL20, ANTXR2, UCHL5, PSD3, GIGYF2

Gene set: hsa-miR-4676-5p
Link: http://www.targetscan.org/cgi-bin/targetscan/vert_70/targetscan.cgi?mirg=hsa-miR-4676-5p
